GO term: regulation of gastric acid secretion
Species: Gallus gallus
Database: Gene Ontology annotations
Description: Any process that modulates the rate frequency or extent of gastric secretion. Gastric secretion is the regulated release of gastric acid (hydrochloric acid) by parietal or oxyntic cells during digestion.
Identifier: GO:0060453
Parent terms: is a regulation of digestive system process; is a regulation of secretion
Regulates: regulates gastric acid secretion
Aspect: biological process
Evidence codes: IEA electronic annotation

Genes annotated directly (2):
- HIP1R (huntingtin interacting protein 1 related): involved in, IEA
- KCNQ1 (potassium voltage-gated channel subfamily Q member 1): involved in, IEA
